Organism: Drosophila melanogaster
Source: Alliance of Genome Resources curated wild-type expression

Genes expressed here (10):
- msl-2 (male-specific lethal 2): (adult stage, immunohistochemistry) PMID:26887495
- Mvl (Malvolio): (adult stage, immunohistochemistry) PMID:16651563
- Apoltp (Apolipoprotein lipid transfer particle): (adult stage, immunohistochemistry) PMID:23132924
- Dh31 (Diuretic hormone 31): (adult stage, immunohistochemistry) PMID:26801353
- Sxl (Sex lethal): (adult stage, immunohistochemistry) PMID:26887495
- AstA (Allatostatin A): (adult stage, immunohistochemistry) PMID:26801353
- da (daughterless): (adult stage, immunohistochemistry) PMID:20147375
- apolpp (apolipophorin): (adult stage, immunohistochemistry) PMID:23132924
- ptc (patched): (adult stage, in situ reporter) PMID:27229474
- GATAe (GATAe): (adult stage, RNA in situ) PMID:26719127

Further genes annotated to more specific terms (9):
- mex1 (midgut expression 1)
- AstC (Allatostatin C)
- Burs (Bursicon)
- upd3 (unpaired 3)
- Sox21a (Sox21a)
- dsx (doublesex)
- rk (rickets)
- pros (prospero)
- Lkr (Leucokinin receptor)

Structure: adult posterior midgut
Broad subdivision of the midgut. This is the posteriormost of the three traditional sections (anterior, middle and posterior) and has a slightly alkaline pH.
Identifier: FBbt:00047155
Parent terms: is a adult midgut region
Child terms with annotated genes: enterocyte of posterior adult midgut epithelium (5); enteroendocrine cell of posterior adult midgut epithelium (5); adult midgut region R4 (3); adult midgut region R5 (2)
